Epithelioid Leiomyoma
Rattus norvegicus, Rat Genome Database disease ontology annotations

A relatively rare smooth muscle tumor found most frequently in the wall of the gastrointestinal tract, especially in the stomach. It is similar to other smooth muscle tumors but may become very large and hemorrhage and exhibit small cystic areas. Simple excision is almost always curative. (From Dorland, 27th ed; DeVita Jr et al., Cancer: Principles & Practice of Oncology, 3d ed, p1354)

Identifier: DOID:9005549
Synonyms: Epithelioid Leiomyomas; Leiomyoblastoma; Leiomyoblastomas
Parent terms: is a leiomyoma
Evidence codes: ISO sequence orthology

Genes annotated directly (2):
- Col4a5 (collagen type IV alpha 5 chain): ISO from CTD PMID:17069596
- Col4a6 (collagen type IV alpha 6 chain): ISO from CTD PMID:17069596
